Disease: pregnancy loss, recurrent, susceptibility
Species: Homo sapiens
Database: GenCC gene-disease validity submissions
Identifier: MONDO:0000144

Genes (1):
- ALOX15 (arachidonate 15-lipoxygenase): limited (autosomal recessive, Ambry Genetics)
